Gene set: Glucose Transporter Type 2
Species: Homo sapiens
Database: Harmonizome dataset dbGAP Gene-Trait Associations
Description: disease cluster belonging to disease group metabolic (Genetic Association Database)
Set type: trait
Association: gene-trait associations curated from genetic association studies
Measurement: genetic association by data aggregation from genome-wide association and other genetic association studies

Genes (8):
G6PC2, MTNR1B, GCKR, GLIS3, FADS1, ADCY5, IGF1, SLC2A2
